premature ovarian failure 5
Homo sapiens, GenCC gene-disease validity submissions

Identifier: MONDO:0012689

Genes (1):
- NOBOX (NOBOX oogenesis homeobox): limited (autosomal dominant, Labcorp Genetics (formerly Invitae)) PMID:15326356 PMID:21837770; strong (autosomal dominant, PanelApp Australia) PMID:17701902 PMID:21837770; strong (autosomal recessive, PanelApp Australia) PMID:17701902 PMID:21837770
